dilated cardiomyopathy 1Y
Homo sapiens, Alliance of Genome Resources disease annotations

A dilated cardiomyopathy that has material basis in mutation in the TPM1 gene on chromosome 15q22.1.

Identifier: DOID:0110457
Synonyms: CMD1Y
Parent terms: is a autosomal dominant disease; is a dilated cardiomyopathy
Evidence codes: IAGP association of genotype and phenotype; IEA electronic annotation

Associated genes (1):
- TPM1 (tropomyosin 1): implicated via orthology, IEA based on Tpm1 (Mmu) | implicated, IAGP
